Organism: Sus scrofa
Source: Gene Ontology annotations
Aspect: biological process
Evidence codes: IEA electronic annotation; ISS sequence or structural similarity

Genes annotated directly (2):
- DSG1 (desmoglein 1): involved in, IEA; ISS
- HYAL1 (hyaluronidase 1): involved in, IEA; ISS

Genes annotated directly: involved in, IEA (5):
- HYAL2 (hyaluronidase 2)
- STK11 (serine/threonine kinase 11)
- MAPK14 (mitogen-activated protein kinase 14)
- MAP3K20 (mitogen-activated protein kinase kinase kinase 20)
- CDKN1A (cyclin dependent kinase inhibitor 1A)

GO term: cellular response to UV-B
Any process that results in a change in state or activity of a cell (in terms of movement, secretion, enzyme production, gene expression, etc.) as a result of a UV-B radiation stimulus. UV-B radiation (UV-B light) spans the wavelengths 280 to 315 nm.
Identifier: GO:0071493
Synonyms: cellular response to medium wave ultraviolet light stimulus; cellular response to medium wave ultraviolet radiation stimulus; cellular response to UV-B light stimulus; cellular response to UV-B radiation stimulus; cellular response to UVB light stimulus; cellular response to UVB radiation stimulus
Parent terms: is a response to UV-B; is a cellular response to UV
